# positive regulation of calcium ion transport into cytosol (GO:0010524)

Organism: Rattus norvegicus
Source: miEAA, GO Annotations indirect mature

microRNAs (2):
- rno-miR-26b-5p
- rno-miR-29a-3p
